delayed cranial suture closure
Mus musculus, Mouse Genome Informatics, Mammalian Phenotype annotations of single-gene genotypes

late onset of closure of one or more of the joints (sutures) between the bones of the skull

Identifier: MP:0010743
Synonyms: delayed fusion of cranial sutures; delayed suture closure
Parent terms: is a delayed intramembranous bone ossification
Child terms with annotated genes: delayed sagittal suture closure (1); delayed fontanelle closure (3)

Genes whose perturbation gives this phenotype (12):
- Alkbh1 (alkB homolog 1, histone H2A dioxygenase): Alkbh1<tm1Klng>/Alkbh1<tm1Klng> PMID:21072209
- Dlx5 (distal-less homeobox 5): Dlx5<tm1Levi>/Dlx5<tm1Levi> PMID:10433909
- Fgf18 (fibroblast growth factor 18): Fgf18<tm1Sjt>/Fgf18<tm1Sjt> PMID:11937494
- Fgfr2 (fibroblast growth factor receptor 2): Fgfr2<m1Sgg>/Fgfr2<m1Sgg> PMID:20503384; Fgfr2<tm3.1Cxd>/Fgfr2<+> PMID:18242159
- Fgfrl1 (fibroblast growth factor receptor-like 1): Fgfrl1<tm1.1Ptew>/Fgfrl1<tm1.1Ptew> PMID:19383940
- Foxn3 (forkhead box N3): Foxn3<Gt(XE749)Byg>/Foxn3<Gt(XE749)Byg> PMID:20691664
- Ibsp (integrin binding sialoprotein): Ibsp<tm1Jeau>/Ibsp<tm1Jeau> PMID:25963390
- Kat6b (K(lysine) acetyltransferase 6B): Kat6b<Gt(pKC199)1Pgr>/Kat6b<Gt(pKC199)1Pgr> PMID:10821753
- Lrp6 (low density lipoprotein receptor-related protein 6): Lrp6<Cd>/Lrp6<Cd>
- Mettl5 (methyltransferase 5, N6-adenosine): Mettl5<em1Schne>/Mettl5<em1Schne> PMID:32217665
- Sik3 (SIK family kinase 3): Sik3<tm1Htake>/Sik3<tm1Htake> PMID:22318228
- Thra (thyroid hormone receptor alpha): Thra<tm1Syc>/Thra<+> PMID:16051666

Further genes annotated to more specific terms (2):
- Runx2 (runt related transcription factor 2)
- Arb2a (ARB2 cotranscriptional regulator A)
